Organism: Xenopus tropicalis
Source: Alliance of Genome Resources disease annotations
Evidence codes: IEA electronic annotation

Associated genes (2):
- mmp9.2 (matrix metallopeptidase 9 gene 2): marker via orthology, IEA based on MMP9 (Hsa)
- trpv3 (transient receptor potential cation channel, subfamily V, member 3): marker via orthology, IEA based on TRPV3 (Hsa)

Disease: rosacea
A cutaneous disorder primarily of convexities of the central part of the FACE, such as FOREHEAD; CHEEK; NOSE; and CHIN. It is characterized by FLUSHING; ERYTHEMA; EDEMA; RHINOPHYMA; papules; and ocular symptoms. It may occur at any age but typically after age 30. There are various subtypes of rosacea: erythematotelangiectatic, papulopustular, phymatous, and ocular (National Rosacea Society's Expert Committee on the Classification and Staging of Rosacea, J Am Acad Dermatol 2002; 46:584-7).
Identifier: DOID:8881
Synonyms: acne erythematosa; Acne Rosacea; acne roscea; Erythematotelangiectatic Rosacea; Granulomatous Rosacea; Ocular Rosacea
Parent terms: is a skin disease
